# White fat cell differentiation

Organism: Homo sapiens
Source: Harmonizome dataset WikiPathways Pathways 2024
Set type: pathway
Association: protein-pathway associations from curated pathways
Measurement: association by literature curation

The process in which a relatively unspecialized cell acquires specialized features of a white adipocyte, an animal connective tissue cell involved in energy storage. White adipocytes have cytoplasmic lipids arranged in a unique vacuole. (Gene Ontology, GO_0050872)

Genes (32):
- CEBPA (CCAAT enhancer binding protein alpha)
- CEBPB (CCAAT enhancer binding protein beta)
- CEBPD (CCAAT enhancer binding protein delta)
- CREB1 (cAMP responsive element binding protein 1)
- CTNNA1 (catenin alpha 1)
- DDIT3 (DNA damage inducible transcript 3)
- EBF1 (EBF transcription factor 1)
- EGR2 (early growth response 2)
- FOXO1 (forkhead box O1)
- GATA2 (GATA binding protein 2)
- GATA3 (GATA binding protein 3)
- INS (insulin)
- IRF3 (interferon regulatory factor 3)
- IRF4 (interferon regulatory factor 4)
- KLF15 (KLF transcription factor 15)
- KLF2 (KLF transcription factor 2)
- KLF4 (KLF transcription factor 4)
- KLF5 (KLF transcription factor 5)
- MECOM (MDS1 and EVI1 complex locus)
- NR1H3 (nuclear receptor subfamily 1 group H member 3)
- NR2F2 (nuclear receptor subfamily 2 group F member 2)
- NR3C1 (nuclear receptor subfamily 3 group C member 1)
- PPARG (peroxisome proliferator activated receptor gamma)
- RARA (retinoic acid receptor alpha)
- RORA (RAR related orphan receptor A)
- SREBF1 (sterol regulatory element binding transcription factor 1)
- STAT5A (signal transducer and activator of transcription 5A)
- STAT5B (signal transducer and activator of transcription 5B)
- TCF7L1 (transcription factor 7 like 1)
- TLE3 (TLE family member 3, transcriptional corepressor)
- WNT10B (Wnt family member 10B)
- ZNF423 (zinc finger protein 423)

Link: https://www.wikipathways.org/pathways/WP4149.html
